Set: PMC4548914-12866 2015 508 MOESM1 ESM.xlsx-HMO Vs LAC HMO up-Gene
Species: Homo sapiens
Database: Enrichr library Rummagene signatures
Study: PMC4548914
Set type: gene sets mined from supplementary tables of open-access papers
Resource: https://rummagene.com/

Labelled up (23):
ABHD14A, ALDH8A1, CLPSL2, FPR1, H2BC11, LIME1, MYBPHL, PRR19, REG1A, REG1B, S100A2, SELENOM, SFTA2, SLX1A, SLX1B, UGT2B10, UGT2B11, UGT2B15, UGT2B17, UGT2B28, UGT2B4, UGT2B7, UPK3B
